# TCMDC-123598

Organism: Homo sapiens
Source: DGIdb

Targets (5):
- EHMT2 (euchromatic histone lysine methyltransferase 2): DTC
- RECQL (RecQ like helicase): DTC
- KCNH2 (potassium voltage-gated channel subfamily H member 2): DTC
- NFE2L2 (NFE2 like bZIP transcription factor 2): DTC
- POLB (DNA polymerase beta): DTC
